Organism: Homo sapiens
Source: Enrichr library Rare Diseases AutoRIF Gene Lists
Set type: genes associated with a disease
Resource: https://amp.pharm.mssm.edu/geneshot/

Genes (33):
- ABO (ABO, alpha 1-3-N-acetylgalactosaminyltransferase and alpha 1-3-galactosyltransferase)
- ACAD9 (acyl-CoA dehydrogenase family member 9)
- ACADS (acyl-CoA dehydrogenase short chain)
- ACADVL (acyl-CoA dehydrogenase very long chain)
- ACD (ACD shelterin complex subunit and telomerase recruitment factor)
- ANG (angiogenin)
- C2 (complement C2)
- C3 (complement C3)
- C7 (complement C7)
- CA2 (carbonic anhydrase 2)
- CD36 (CD36 molecule (CD36 blood group))
- CPT1A (carnitine palmitoyltransferase 1A)
- CPT2 (carnitine palmitoyltransferase 2)
- FGG (fibrinogen gamma chain)
- GATA1 (GATA binding protein 1)
- GCDH (glutaryl-CoA dehydrogenase)
- GLRX5 (glutaredoxin 5)
- HSPA9 (heat shock protein family A (Hsp70) member 9)
- LARS1 (leucyl-tRNA synthetase 1)
- LCT (lactase)
- MAK (male germ cell associated kinase)
- MARS1 (methionyl-tRNA synthetase 1)
- MCCC1 (methylcrotonyl-CoA carboxylase subunit 1)
- MGA (MAX dimerization protein MGA)
- NDUFB11 (NADH:ubiquinone oxidoreductase subunit B11)
- PGC (progastricsin)
- PPARGC1A (PPARG coactivator 1 alpha)
- RET (ret proto-oncogene)
- SIRT1 (sirtuin 1)
- SLC25A38 (solute carrier family 25 member 38)
- TG (thyroglobulin)
- TMEM135 (transmembrane protein 135)
- VIP (vasoactive intestinal peptide)

Gene set: VLCAD deficiency
